Organism: Bos taurus
Source: Gene Ontology annotations
Aspect: molecular function
Evidence codes: EXP inferred from experiment; IBA biological aspect of ancestor; IDA direct assay; IEA electronic annotation; ISS sequence or structural similarity

Genes annotated directly (7):
- ABHD10 (abhydrolase domain containing 10, depalmitoylase): enables, IEA; ISS; IBA
- ABHD17A (abhydrolase domain containing 17A, depalmitoylase): enables, IEA; IBA
- ABHD17C (abhydrolase domain containing 17C, depalmitoylase): enables, IEA; ISS; IBA
- CLN5 (CLN5 intracellular trafficking protein): enables, IEA; ISS
- G3MWX2: enables, IEA; IBA
- LYPLA1 (lysophospholipase 1): enables, IEA; IBA; ISS
- PPT1 (palmitoyl-protein thioesterase 1): enables, IDA PMID:7901201; EXP PMID:7916016; IDA PMID:8663305; IEA; 3 more

Genes annotated directly: enables, IEA (7):
A0AAA9SGT7, ABHD17B, CPT1C, DESI1, DESI2, LYPLA2, LYPLAL1

GO term: palmitoyl-(protein) hydrolase activity
Catalysis of the reaction: palmitoyl-protein + H2O = palmitate + protein.
Identifier: GO:0008474
Synonyms: palmitoyl-protein hydrolase activity; palmitoyl-protein thioesterase activity; palmitoyl-protein thiolesterase activity
Parent terms: is a thiolester hydrolase activity; is a palmitoyl hydrolase activity; is a catalytic activity, acting on a protein
